Organism: Homo sapiens
Source: Enrichr library Rare Diseases AutoRIF ARCHS4 Predictions
Set type: genes associated with a disease
Resource: https://amp.pharm.mssm.edu/geneshot/

Genes (200):
A1BG, A1CF, A2M, ABCB4, ABCC2, ABCC6, ABCG5, ABCG8, ACOX2, ACSM2B, ACSM5, ADH1A, ADH4, ADH6, AFM, AGFG2, AGT, AGXT, AHSG, ALB, ALDH4A1, AMBP, AMDHD1, ANG, ANGPTL3,
ANGPTL8, AOX1, APCS, APOA2, APOA5, APOB, APOC1, APOC2, APOC3, APOC4-APOC2, APOH, APOM, ARG1, ASGR1, ASGR2, ASL, ATRN, BAAT, BHMT2, BPIFB2, C1RL, C1S, C2orf72, C3, C3P1,
C4A, C4B, C4BPA, C4B_2, C5, C6, C8A, C8B, CFB, CFH, CFHR2, CFHR5, CFI, COL27A1, CP, CPB2, CPN1, CRYAA, CYP2C8, CYP2C9, CYP2D6, CYP2E1, CYP4A11, CYP8B1, DHRS2,
DPYS, DUSP9, EPHX1, F10, F11, F12, F13B, F2, F5, F7, F9, FABP1, FGA, FGB, FGFR4, FGG, FGL1, FMO5, FTCD, G6PC1, GCKR, GJB1, GLTPD2, GLUD1, GLYCTK,
GPC3, H6PD, HAL, HAO1, HGD, HGFAC, HLF, HNF4A, HNMT, HP, HPD, HPN, HPR, HPX, HRG, HSD17B6, HYAL1, IGFBP1, INHBC, ITIH1, ITIH2, ITIH3, ITIH4, KNG1, LRP5,
MAT1A, MATN3, MBL2, MLXIPL, MST1, MST1P2, MTND4P20, NEU4, NOTUM, NR0B2, NR1H4, NR1I2, OAF, ORM1, ORM2, PAH, PCK2, PCSK6, PCYT2, PGLYRP2, PIPOX, PLG, POR, PROC, PRODH2,
RAB17, RBP4, RELN, RP11-404G16.2, RP11-903H12.5, RP4-608O15.3, RRBP1, SAA4, SARDH, SEC16B, SELENOP, SEMA4G, SERPINA1, SERPINA11, SERPINA3, SERPINA4, SERPINA5, SERPINA7, SERPINC1, SERPIND1, SERPINF1, SERPINF2, SERPING1, SLC13A5, SLC17A2,
SLC17A9, SLC22A1, SLC22A31, SLC22A7, SLC25A47, SLC26A1, SLC2A2, SLC38A3, SLC39A14, SLCO1B1, SLCO2B1, SMLR1, SNTB1, TDO2, TF, TFR2, TM4SF5, TMPRSS6, UGT1A4, UGT2B10, UGT2B27P, UGT2B4, UGT2B7, UROC1, VTN

Set: Medial Medullary Syndrome
